hsa-miR-4784
Homo sapiens, Harmonizome dataset TargetScan Predicted Nonconserved microRNA Targets

Link: http://www.targetscan.org/cgi-bin/targetscan/vert_70/targetscan.cgi?mirg=hsa-miR-4784
Set type: microRNA
Association: target gene-microRNA associations predicted using nonconserved miRNA seed sequences
Measurement: association by computational motif search

Genes (653):
SLC25A36, GRIPAP1, TBR1, INSC, LYPLA1, TMEM222, IL36R, GDPD2, ASRGL1, KLRG1, MAST4, SLC24A2, ITPRID2, STAM, OSMR, KLHL24, ATP12A, SLC25A13, TNFRSF14, MS4A13, ATG16L2, SSRP1, ZNF527, ALDH9A1, PDX1,
RHOA, FUT8, RCL1, DSCC1, RACGAP1, PBK, MOG, CARD18, CSRP3, RYR3, TCTN3, CD109, MAP7D3, PLSCR1, ATP2B1, ASB4, WNT1, IGSF5, PRKRA, CD59, CCDC127, STEAP2, CALCOCO1, GPR65, P2RX4,
SGK1, MMACHC, CFAP44, DKK2, SLC34A1, ACSBG2, GALNT17, RRAS2, MTMR7, CSGALNACT1, DCP2, BTBD10, AFG3L2, IL17C, SLF2, CLSPN, SPATA12, XPNPEP2, ENDOU, PLA2G2F, CCDC69, CUX2, ABCG2, RNASE4, STXBP5L,
BPIFA2, TRPA1, MTAP, CHRNB3, CCDC136, SOCS6, C19orf84, MECR, SLC7A2, CD19, NUDT18, C1orf105, NUP62CL, SALL2, FOXJ2, LIMK1, TAGLN3, CCR7, URGCP, GDF5, LTO1, TXNDC16, PGRMC2, NAV2, AGXT,
NRN1, TP53TG3, GANAB, OXT, RIC3, LINC02897, TP53TG3B, SLC22A13, FKBP8, ZBTB44, PPP1R18, IPCEF1, CPNE1, ZFYVE1, LY6G6C, LINC02874, YBEY, MYH15, VSTM4, ZNF585A, NR2F6, FLT4, RASSF1, WNT5A, DDAH1,
CDK18, TBX19, SIGLECL1, OPCML, IER2, TRIM36, KIAA1549L, KIF1C, TYW5, HOXD13, TAOK2, DCHS1, CCDC140, SNX11, FAM110A, EXOC8, FCER2, FHIP2B, FPGT, ENDOD1, DISP2, EIF4A1, METTL1, PPP2R3A, DRP2,
TSC22D4, NUDT4, TRIL, ODAD1, SLC25A37, PIGT, DAB2, NFATC1, PABIR2, KRI1, MRPL10, CDH12, SSX2IP, ALPL, GJC2, DDHD2, NSD2, KRTAP10-2, TCL1B, ARL6IP1, COXFA4, COL12A1, HAUS5, KRT10-AS1, ZNF169,
IMP3, MED18, AGPAT1, PAPPA2, BAAT, MMP28, PTCHD4, IGF1R, CXCR1, WDR18, SLC35F1, AK9, AK2, CSN1S1, ZXDB, PRDM15, DPY19L4, CSTPP1, ANKRD33B, FAM135B, NEFL, CD2, TEX264, CKAP2L, COPS3,
CD5, FGF21, MMADHC, FMNL3, KCNIP1, ZNF623, HLA-DQA2, HLA-DQA1, HDAC9, CADPS, FNDC10, RNF145, KRTAP10-9, EDF1, GJA4, SIGLEC14, RAB3B, FXYD3, TUBG1, MTMR11, C1QBP, SPATA31D4, PABIR1, IFT80, ATP1A3,
CD302, USP11, IFFO2, ARID5B, SLC38A4, PSG1, SLC25A24, CIB1, PABPC5, POLR2F, ARHGEF39, PSD2, EFS, RUNX3, TRIM8, SPATA31D3, GEMIN4, KRT77, ZNF615, GADL1, SYNJ2BP-COX16, PRPSAP2, NAIF1, UGT3A1, DPYD,
C1orf56, SLC7A1, USP20, AP3D1, STC1, SIRPB2, CACNB4, TPRN, COX16, MS4A1, GAB3, KIR2DL4, LY75-CD302, GLDC, CIC, TTC39C, ZNF780A, PRKAR2A, ZNF672, ATP5IF1, ENPEP, CD3G, MAP1A, PMPCB, TMEM26,
AMPD3, CARD10, DNM3, LEPROT, DPH3, FXYD5, FLYWCH1, DEDD2, LDB3, RAB20, AGPS, HAS1, NFYB, ANKRD17, FKBP1A, GRIA2, POFUT4, H2BC12, GPR146, KCNA4, TGS1, NTRK3, EPB41L5, TFRC, HCP5,
SNED1, UBE2L3, TMEM50A, SYTL3, CSPG5, PTRH1, TRIM21, KLHL4, VASN, TSPAN5, LRRK2, CASKIN1, KRT6A, JPH4, LAT2, PAXBP1, ATL2, ADAMTSL1, LOC728392, DOK3, ARHGEF38, TRPM5, HDGFL1, SLCO1A2, KRT6B,
POLH, ZNF407, PTPN13, CCDC34, USP38, RFX5, GFRA1, MXI1, DCAF8L1, FADS2, RPA1, DYNLRB1, PRY2, KRT6C, KRTAP5-11, STC2, ZBTB37, COQ10A, RXFP2, CEP63, ODF1, KIR3DL2, CNGA3, NPAP1, RHOXF1,
PRY, TEF, WDR59, ACADSB, CES5A, COL14A1, VMAC, SLC35A5, MGST3, SIGLEC7, ATP6V0E2, BAK1, GSTA2, SIX1, MASTL, NIPSNAP1, GRB7, PDHA1, UBAC2, GPA33, BASP1, CCDC93, SUPT7L, EPHA10, UBE2Q1,
INPP4A, DLX2, FANCA, BRF1, PRP4K, HCCS, COL6A1, IPMK, LIFR, GPATCH1, SAMD8, PILRB, CCDC149, DOCK8, SEMA6C, BTN2A1, GLYATL2, TRAPPC3, ANO7, PPT1, DIDO1, ANKRD26, OTOR, SAXO6, SALL4,
PUDP, SERPINA6, ZSCAN30, NUDT12, TRIM48, LGI3, AIPL1, PRKAR1A, DNA2, CACNA1G, MAPK1, ZNF689, CACNG4, PBX1, HLA-DMA, TMEM14EP, TMEM200B, ELK1, SLC39A14, ZNF850, ANXA2R, GSTM2, VSTM2L, GLB1L3, NMNAT2,
CST5, DCAF11, RSPO4, TRIM10, SEZ6L, IGFBP5, HYI, KLF9, PDE11A, CNTNAP5, SYP, APCDD1, CASQ1, LMNA, BRD4, TMEM127, MYOM1, JMJD6, ZBTB25, SERP2, TOMM40, BSDC1, FBXO46, ABCA1, IFT43,
CELSR2, FBXO7, KIR3DL1, GULP1, BTN2A2, CNOT4, ELP6, PRL, TRANK1, ZNF862, SYT14, KHDRBS3, UBE3B, TRIM16, EXTL2, KIF21B, RFX2, GLYAT, PARVB, PLEC, TRIM16L, RIBC1, MYLK3, RIMKLA, CCL13,
HMOX2, BET1, COQ5, POU4F1, TSPAN18, MPL, CBLN3, RAC2, UBXN7, PCDHA10, PCDHA11, PCDHA12, PCDHA13, KLK12, DNAAF3, FAM178B, GLT6D1, ARHGAP45, ROBO2, PCDHA2, PCDHA6, BCL9, PCDHAC1, PCDHAC2, PCSK6,
PCDHA1, ERCC4, CDH23, FTO, BACE2, PCDHA3, PCDHA7, PPP2R2A, LYSMD3, PCDHA9, PCDHA8, PCDHA5, PCDHA4, FIBIN, MMD2, DZANK1, LYRM7, ZNF436, TNFRSF11B, NKX2-4, SAPCD1, IQCB1, MAPK13, SCML4, DPM2,
LDLRAD1, SNAP25, PEBP1, FLJ45513, PBX2, SIGLEC8, PLP2, GPR173, LHX6, FAM120C, MEPCE, NOLC1, RFC3, ODAPH, CNTROB, NT5E, FARSB, FBXO41, TULP4, ATP6V1C2, ADAP2, FAIM2, LHFPL6, ERG28, SMPD3,
CD4, LRRC20, PTPN18, EEIG1, GSTA4, BCL2L15, CCNI2, SLITRK3, ANKRD29, CD200R1L, DENND10, PPP1R3C, EFNA5, TMEM154, MRPL30, KMO, ATXN1L, FUT3, ST20-MTHFS, RASGEF1B, GPX7, REG1B, HTRA1, ZMYM5, ZC3H12A,
OSBP2, DUOX2, SNTA1, ERICH3, PRKACB, RPA2, ZNF365, NEDD9, C8orf58, TIGIT, KIF13B, SLC16A9, SMG5, ERBB4, THAP11, ZNF202, MTHFS, ANKRD27, ZBTB2, CELF2, PLXNA3, CLCN6, TTC3, MMP25, GAK,
CELSR1, PTPN6, NOL12, KCNE5, NDRG2, CASR, AMACR, SSTR3, AOPEP, CACNA1B, LRP3, NRP2, SUV39H1, BTN1A1, GIPC3, GSDMC, NTRK2, SRD5A2, SEPTIN4, USB1, CEP68, GORAB, TMUB2, ZG16, BCAP29,
SPATS2, HSPBP1, DNAJC24, NTSR1, KHK, ZNF646, RAB7A, SAYSD1, CASKIN2, DNMBP, ADIG, TACR1, PTBP2, TMED10, RTP1, NMUR2, GUF1, TRIM58, SIRT5, ZBED10P, GNAI2, ZNF589, RNF5, GATA1, LAMTOR1,
LVRN, HS3ST1, SYTL4
